# amyotrophic lateral sclerosis type 22

Organism: Drosophila melanogaster
Source: Alliance of Genome Resources disease annotations
Evidence codes: IEA electronic annotation

An amyotrophic lateral sclerosis that has material basis in mutation in the TUBA4A gene on chromosome 2q35.

Associated genes (4):
- alphaTub67C (alpha-Tubulin at 67C): implicated via orthology, IEA based on TUB1 (Sce)
- alphaTub84B (alpha-Tubulin at 84B): implicated via orthology, IEA based on TUB1 (Sce), TUB3 (Sce)
- alphaTub84D (alpha-Tubulin at 84D): implicated via orthology, IEA based on TUB1 (Sce), TUB3 (Sce)
- alphaTub85E (alpha-Tubulin at 85E): implicated via orthology, IEA based on TUB1 (Sce), TUB3 (Sce)

Identifier: DOID:0060355
Synonyms: ALS 22; ALS22; amyotrohpic lateral sclerosis 22 with or without frontotemporal dementia; amyotrophic lateral sclerosis 22; amyotrophic lateral sclerosis 22 with frontotemporal dementia; amyotrophic lateral sclerosis 22 with or without frontotemporal dementia
Parent terms: is a amyotrophic lateral sclerosis; is a frontotemporal dementia
